Organism: Mus musculus
Source: PANTHER Pathway, Enrichment Map gene sets
Note: members projected from human orthologs

Genes (21):
Prkar1a, Prkacb, Grin2c, Gnaq, Grina, Grik5, Grin2b, Prkx, Prkar1b, Prkcb, Homer1, Itpr1, Grin1, Grm1, Grik1, Grin2d, Grm5, Prkaca, Grin2a, Gna11, Plcb4

Pathway: Metabotropic glutamate receptor group I pathway
Identifier: P00041
